Organism: Homo sapiens
Source: Harmonizome dataset TISSUES Text-mining Tissue Protein Expression Evidence Scores
Set type: tissue
Association: protein-tissue associations from automated text-mining of biomedical literature
Measurement: association by text-mining

Genes (349):
GAST, ATP4A, ATP12A, CBLIF, DNAH8, HDC, HRH2, SST, CHGA, CCKBR, TFF2, CCK, EZR, SLC18A2, KCNE2, ATP11A, CCKAR, A4GNT, KCNQ1, GRP, TG, GHRL, MUC6, ATP4B, GCG,
TPO, PGC, MUC5B, SLC26A7, MEN1, INS, RAB25, BHLHA15, SHH, AQP4, RAB11A, RAB11B, TRIM50, VIP, HIP1R, PYY, CA2, CDX2, MUC2, SSTR2, TFF1, PPY, AHSA1, CD79A, UBQLN3,
RDX, RAB43, ADCYAP1, GAD2, GAL, ZIK1, MSN, CALM1, CALM2, CALM3, CLIC5, STX3, KCNE3, HBEGF, AREG, SCG5, FOXL1, DZIP1L, ZNF141, NSF, HLA-DRB1, DCLK1, VAMP2, ASAP3, CALCA,
SLC12A7, CTSE, SLC39A11, SLC9A4, RUNX3, RAB11FIP3, IQGAP2, ZSCAN26, NTS, HRH3, TFF3, SSR4, RAB2A, AMY2A, SLC12A6, ADCY2, LGR5, MCOLN1, A4GALT, MIP, SYT3, IKZF3, ACTG1, EPN3, GIP,
RAB11FIP2, IL1B, STK36, KCNJ10, SYP, PCNA, AQP8, SSR3, CASR, LGALS7, INSRR, KCNJ15, RGMA, SLC4A2, SMO, AKAP1, EGFR, CD4, CLIC6, IFNA1, PTCH1, IHH, PIGH, TCN1, UBASH3A,
GLI1, ZKSCAN1, AIRE, SCTR, KCNE1, ACTB, STX12, ADH7, CHGB, SGK1, GHSR, CHRM3, MYO5B, ZNF23, KIF27, CLDN18, CYP2C19, ADAM21, AQP6, MLN, SNAP23, AQP3, ALPG, SYT5, ALPL,
OGDH, ALPP, GNPTG, SSTR1, REXO1L1P, TP53, IQGAP1, MYLK, RAB11FIP1, TAC1, ITLN2, PGA4, PGA3, STARD3, GPD1L, HHIP, NPS, GNA15, KCNE5, GNA11, HCRT, SLC9A5, DZIP1, TWSG1, ACP3,
KIF7, CHIA, DEFA5, AP2B1, MGAM, PNLIP, APOH, AQP5, SLC12A1, RAP2B, RAB1B, ENO2, SAR1A, EPN1, ARF3, TCAP, PTGDS, HSPG2, CLTA, CA3, EHD2, SSR2, PLA2G1B, NEUROG3, DNAJC5,
CTSW, PDCD2, SLC5A8, SSBP1, HADHA, MUC1, NOCT, LASP1, HAMP, KCNJ2, PASK, ODC1, SYNPO, STX7, AQP12A, SERINC5, BBX, PGAP3, LEP, DHH, ACTA1, SLC26A9, DBN1, SLC4A9, GLB1,
ALB, NMU, STX5, NPY1R, TCN2, CBL, KRT40, USP30, SOD2, LYZ, CAT, CLPS, PELO, MPO, GUSB, CLPP, ENPP3, ENPP1, ERP44, LGTN, CSN1S1, TRH, SERPINA1, LATS2, CXCL8,
SEMA4B, POLG2, FCGBP, GADD45G, CXCR4, LTF, GPR35, GALR1, CGB7, POMC, CGB5, LMX1B, TES, CGB3, CGB8, NUF2, DNM3, LCT, XYLT2, LEPR, VGF, DDC, SLC2A1, TUBE1, CUBN,
TREM1, TSPO, MN1, OXR1, PSMB1, SPINK1, KCNG1, SCX, SPTLC1, PTGS1, CBX3, DSTN, DEFB4A, CTH, CPA6, CEL, PDYN, CYLD, SEMA6A, PIR, CYP3A7, ZFP36L1, PTGS2, GSR, ITPR2,
VAMP1, VIPR1, DECR1, MGP, NAB2, HSPA4, SCG2, PTHLH, MIR100, GPX5, GPX4, ISX, REG4, GPX1, SLC67A1, GLP1R, PTPRN, PTPN3, SORBS2, TICAM2, CRIM1, GAA, ACVR2A, INSL5, AQP7,
CTSD, HRH1, CPB1, HAL, FCRL3, SLC16A7, H1-5, PGF, GYPC, SHF, PTPN22, SUMO1, VNN2, RHOQ, STK39, GSTT2, ADGRE2, CNOT8, SLC30A5, MPIG6B, GSTT2B, USP9X, AQP2, FOXQ1

Set: gastric gland
Any of various glands in the walls of the stomach that secrete gastric juice. (BRENDA Tissue and Enzyme Source Ontology, BTO_0000503)
